Organism: Homo sapiens
Source: Gene Ontology annotations
Aspect: biological process
Evidence codes: IDA direct assay

Genes annotated directly (1):
- PIF1 (PIF1 5'-to-3' DNA helicase): involved in, IDA PMID:16522649

GO term: protein-DNA-RNA complex disassembly
The disaggregation of a protein-DNA-RNA complex into its constituent components.
Identifier: GO:0001117
Parent terms: is a protein-DNA-RNA complex organization; is a protein-containing complex disassembly
